GO term: chromatin organization
Species: Saccharomyces cerevisiae S288C
Database: Gene Ontology annotations
Description: The assembly or remodeling of chromatin composed of DNA complexed with histones, other associated proteins, and sometimes RNA.
Identifier: GO:0006325
Synonyms: chromatin organisation; establishment of chromatin architecture; establishment or maintenance of chromatin architecture
Parent terms: is a cellular component organization
Child terms with annotated genes: nucleosome assembly (39); DNA replication-dependent chromatin assembly (12); chromatin remodeling (289); CENP-A containing chromatin assembly (5); heterochromatin organization (128); chromatin looping (12); nucleolar chromatin organization (39)
Aspect: biological process
Evidence codes: IBA biological aspect of ancestor; IDA direct assay; IEA electronic annotation; IGI genetic interaction; IMP mutant phenotype; NAS non-traceable author statement; TAS traceable author statement

Genes annotated directly (71):
- APC9 (anaphase promoting complex subunit 9): involved in, IGI with APC5 PMID:12399376
- NHP6A (high-mobility group nucleosome-binding protein): involved in, IDA PMID:19683499
- HMO1 (Hmo1p): acts upstream of or within, IDA PMID:37432033; IMP PMID:37432033
- TOP1 (DNA topoisomerase 1): involved in, IMP PMID:9199287
- PHO23 (Pho23p): involved in, IMP PMID:10805724; IBA
- RTT106 (Rtt106p): involved in, IMP PMID:18708354
- YTA7 (chromatin segregase YTA7): involved in, IMP PMID:22156209
- LEO1 (Paf1-complex subunit LEO1): involved in, IMP PMID:20732871
- RTF1 (RNA polymerase-associated protein): involved in, IBA
- UBC7 (E2 ubiquitin-conjugating protein UBC7): involved in, IMP PMID:15643069
- HHT2 (histone H3): involved in, NAS PMID:11000274; NAS PMID:11566884; TAS PMID:2275823
- HTZ1 (histone H2AZ): involved in, NAS PMID:11000274
- DOC1 (anaphase promoting complex subunit DOC1): involved in, IGI with APC5 PMID:12399376
- TAF10 (Taf10p): involved in, IDA PMID:9674426
- EPL1 (Epl1p): involved in, IBA
- HHT1 (histone H3): involved in, NAS PMID:11000274; NAS PMID:11566884; TAS PMID:2275823
- GCN5 (histone acetyltransferase GCN5): involved in, IDA PMID:9674426
- SPT2 (Spt2p): involved in, IMP PMID:16449659; IMP PMID:19057669
- SPT3 (transcriptional regulator SPT3): involved in, IDA PMID:9674426
- HTB2 (histone H2B): involved in, NAS PMID:11000274; NAS PMID:11566884; TAS PMID:2275823; IBA
- YKU80 (ATP-dependent DNA helicase YKU80): involved in, IDA PMID:11553718
- YNG2 (histone acetyltransferase YNG2): involved in, IBA
- RSP5 (NEDD4 family E3 ubiquitin-protein ligase): involved in, IMP PMID:12399376
- HPC2 (Hpc2p): involved in, IDA PMID:16264190; IDA PMID:16303565; IBA
- ARP4 (Arp4p): involved in, IMP PMID:10436015
- RTT109 (H3 histone acetyltransferase RTT109): involved in, IDA (has input RTT109) PMID:18568037; IMP PMID:18568037; IDA PMID:18707894; IDA PMID:29300933; 2 more
- SPT4 (transcription elongation factor SPT4): involved in, IMP PMID:15057281
- APC5 (anaphase promoting complex subunit 5): involved in, IMP PMID:12399376
- ARP9 (Arp9p): involved in, IGI with NHP6B PMID:12805231
- FOB1 (replication fork barrier binding protein FOB1): involved in, IGI with SIR2 PMID:26951198
- VPS75 (Vps75p): involved in, IDA PMID:18568037; IDA PMID:29300933; IDA PMID:31194870; IDA PMID:31387991
- HIR1 (Hir1p): involved in, IDA PMID:16264190; IDA PMID:16303565; IEA
- RLF2 (Rlf2p): involved in, IDA PMID:30239791
- POB3 (FACT complex subunit POB3): involved in, IDA PMID:15082784; IDA PMID:19683499
- TOP2 (DNA topoisomerase 2): involved in, IMP PMID:9199287
- RRN5 (Rrn5p): involved in, IMP PMID:20154141
- TAF6 (TATA-binding protein-associated factor TAF6): involved in, IDA PMID:9674426; IEA
- HTB1 (histone H2B): involved in, NAS PMID:11000274; NAS PMID:11566884; IDA PMID:8017102; IDA PMID:9256430; 1 more
- HIR3 (Hir3p): involved in, IDA PMID:16264190; IDA PMID:16303565; IEA; IBA
- ADA2 (chromatin-binding transcription regulator ADA2): involved in, IDA PMID:9674426
- UAF30 (Uaf30p): involved in, IMP PMID:20154141
- SPT8 (SAGA complex subunit SPT8): involved in, IDA PMID:9674426; IEA
- YKU70 (ATP-dependent DNA helicase YKU70): involved in, IDA PMID:11553718
- RKR1 (ubiquitin-protein ligase RKR1): involved in, IGI with BRE1 PMID:17283062; IGI with RAD6 PMID:17283062; IGI with RTF1 PMID:17283062; IGI with SPT10 PMID:17283062
- HFI1 (Hfi1p): involved in, IDA PMID:9674426
- CDC26 (anaphase promoting complex subunit CDC26): involved in, IGI with APC5 PMID:12399376
- YNG1 (Yng1p): involved in, IMP PMID:10805724; IBA
- NGG1 (histone acetyltransferase NGG1): involved in, IDA PMID:9674426
- TAF5 (chromatin modification protein): involved in, IDA PMID:9674426
- SGF73 (deubiquitination module subunit SGF73): involved in, IMP PMID:15932941; IMP PMID:17090597
- RNT1 (ribonuclease III): involved in, IMP PMID:17991894
- SPT20 (Spt20p): involved in, IDA PMID:9674426
- ADR1 (DNA-binding transcription factor ADR1): involved in, IDA PMID:10713069
- TAF12 (Taf12p): involved in, IDA PMID:9674426; IMP PMID:9674426
- ASF1 (nucleosome assembly factor ASF1): involved in, IDA PMID:16303565; IEA
- SIR2 (NAD-dependent histone deacetylase SIR2): involved in, IDA PMID:11553718; IGI with FOB1 PMID:26951198
- HTA2 (histone H2A): involved in, NAS PMID:11566884; TAS PMID:2275823; IEA
- SPT16 (chromatin-remodeling protein SPT16): involved in, IDA PMID:19683499
- PAA1 (polyamine acetyltransferase): involved in, IMP PMID:15723835
- TAF9 (chromatin modification protein): involved in, IDA PMID:9674426
- HAT2 (Hat2p): involved in, IDA PMID:8858151
- ARP7 (Arp7p): involved in, IGI with NHP6A PMID:12805231; IGI with NHP6B PMID:12805231
- HTA1 (histone H2A): involved in, NAS PMID:11566884; TAS PMID:2275823; IEA
- HHF1 (histone H4): involved in, NAS PMID:11000274; NAS PMID:11566884; TAS PMID:2275823
- MSI1 (Msi1p): involved in, IDA PMID:30239791
- HIR2 (Hir2p): involved in, IDA PMID:16264190; IDA PMID:16303565; IEA
- HHF2 (histone H4): involved in, NAS PMID:11000274; NAS PMID:11566884; TAS PMID:2275823
- ULS1 (translocase ULS1): involved in, IMP PMID:9271422
- CAC2 (Cac2p): involved in, IDA PMID:30239791
- SPT7 (SAGA histone acetyltransferase complex subunit SPT7): involved in, IDA PMID:9674426; IEA
- FPR1 (peptidylprolyl isomerase FPR1): involved in, IGI with HMO1 PMID:10049913

Genes annotated directly: involved in, IEA (12):
BYE1, CUS2, DPB11, EAF3, HAT1, NPL6, RAD24, RAD9, RSC4, RSC58, SET1, SGF29

Complexes and other annotated entities (8):
- Nucleosome, variant HTZ1-HTB1: involved in, NAS PMID:11000274
- General transcription factor complex TFIID: involved in, IEA
- Nucleosome, variant HTA1-HTB2: involved in, NAS PMID:11566884
- Nucleosome, variant HTA1-HTB1: involved in, NAS PMID:11566884
- Chromatin assembly factor 1 complex: involved in, IDA PMID:30239791
- Nucleosome, variant HTZ1-HTB2: involved in, NAS PMID:11000274
- Nucleosome, variant HTA2-HTB1: involved in, NAS PMID:11566884
- Nucleosome, variant HTA2-HTB2: involved in, NAS PMID:11566884

Further genes annotated to more specific terms (262):
ABF1, ABF2, ACS2, ACT1, AHC1, ALK1, ALK2, ARP10, ARP5, ARP6, ARP8, ASF2, BDF1, BDF2, BRE1, BRE2, CBF1, CDC14, CDC19, CDC34, CDC53, CHD1, CHL4, CHM7, CHZ1,
CSM1, CTF4, CTI6, CYC8, DEP1, DIA2, DLS1, DOT1, DOT6, DPB4, EAF5, EAF6, EAF7, ECM5, ECO1, ELF1, ELG1, ESA1, ESC1, ESC2, ESC8, FKH1, FKH2, FPR3, FPR4,
FUN19, FUN30, GAS1, GCR1, GIS1, GSP1, GTR1, HDA1, HDA2, HDA3, HHO1, HIF1, HMT1, HOS1, HOS2, HOS3, HOS4, HRT1, HSL7, HST1, HST2, HST3, HST4, HTL1, IES1,
IES2, IES3, IES4, IES5, IES6, IFH1, INO80, IOC2, IOC3, IOC4, IRC5, IRS4, ISW1, ISW2, ITC1, IXR1, JHD1, JHD2, KAP114, KRE29, LDB7, LGE1, LRS4, MCM10, MCM3,
MCM5, MCM7, MEC3, MGA2, MMS1, MMS21, MMS22, MPS3, MRC1, MRE11, MRN1, MSH2, MSN2, MSN4, NAM7, NAP1, NAT4, NET1, NHP10, NHP6B, NNT1, NOP1, NPT1, NSE1, NSE3,
NSE4, NSE5, NSI1, NTO1, NUP120, NUP133, NUP145, NUP170, NUP2, NUP60, NUP84, ORC1, ORC2, ORC3, ORC4, ORC5, ORC6, PAF1, PDS5, PHO2, PHO4, PNC1, POL30, RAD26, RAD50,
RAD54, RAD6, RAD61, RAP1, RCO1, RIF1, RNA1, RNH1, RNH201, RPD3, RPH1, RPT6, RRP8, RSC1, RSC2, RSC3, RSC30, RSC6, RSC8, RSC9, RTT101, RTT102, RTT105, RTT107, RVB1,
RVB2, RXT2, RXT3, SAM1, SAM2, SAP30, SAS2, SAS3, SAS4, SAS5, SCC2, SCC4, SCP160, SCS2, SDC1, SDS3, SEN1, SER3, SER33, SET2, SET3, SET4, SET5, SET6, SFH1,
SHG1, SHM2, SIN3, SIR1, SIR3, SIR4, SKP1, SMC2, SMC4, SMC5, SMC6, SNF11, SNF12, SNF2, SNF5, SNF6, SPN1, SPP1, SPT10, SPT21, SPT23, SPT5, SPT6, SRC1, STE20,
STH1, SUB2, SUM1, SUS1, SWC3, SWC4, SWC5, SWC7, SWD1, SWD2, SWD3, SWI1, SWI3, SWP82, SWR1, TAF1, TAF14, TBF1, TOF2, TRA1, UBP10, UME1, UME6, VID22, VPS71,
VPS72, WTM1, WTM2, XRS2, YAF9, YCG1, YCS4, YMR265C, YOR338W, YPL216W, ZDS1, ZDS2
